Organism: Danio rerio
Source: Alliance of Genome Resources disease annotations
Evidence codes: IEA electronic annotation

Associated genes (2):
- plcg2 (phospholipase C, gamma 2): implicated via orthology, IEA based on PLCG2 (Hsa)
- si:ch211-260p9.3 (si:ch211-260p9.3): implicated via orthology, IEA based on PLCG2 (Hsa)

Disease: familial cold autoinflammatory syndrome 3
A familial cold autoinflammatory syndrome characterized by autosomal dominant inheritance of development of cutaneous urticaria, erythema and pruritus in response to cold exposure with. FCAS3 has material basis in heterozygous deletion within the PLCG2 gene on chromosome 16q.
Identifier: DOID:0090064
Synonyms: FACU; familial atypical cold urticaria; FCAS3; phospholipase C gamma 2-associated antibody deficiency and immune dysregulation; PLAID; PLCG2-associated antibody deficiency and immune dysregulation
Parent terms: is a autosomal dominant disease; is a familial cold autoinflammatory syndrome; is a urticaria
